Phenotype: auxotrophy (riboflavin)
Species: Candida albicans SC5314
Database: Candida Genome Database phenotype annotations
Parent terms: is a auxotrophy

Genes whose perturbation gives this phenotype (1):
- RIB1 (GTP cyclohydrolase II): null, homozygous diploid, classical genetics PMID:32759338
